TJP1
Homo sapiens, Harmonizome dataset Pathway Commons Protein-Protein Interactions

tight junction protein 1. This gene encodes a protein located on a cytoplasmic membrane surface of intercellular tight junctions. The encoded protein may be involved in signal transduction at cell-cell junctions. Alternative splicing of this gene results in multiple transcript variants. [provided by RefSeq, Jul 2014] (NCBI Entrez Gene Database, 7082)

Link: http://www.ncbi.nlm.nih.gov/gene/7082
Set type: interacting protein
Association: protein-protein associations from low-throughput or high-throughput protein-protein interaction data
Measurement: association by data aggregation

Genes (1313):
AAR2, ABCF1, ABR, ABT1, ACAP2, ACLY, ACOT11, ACOT9, ACTA1, ACTB, ACTN1, ACTN4, ACTR3, ADAM10, ADCY8, ADD3, ADRM1, AFDN, AGBL1, AGGF1, AGK, AHNAK, AIDA, AIFM1, AIMP1,
AIMP2, AKAP1, AKAP8, AKT1S1, ALYREF, AMOT, AMOTL1, ANAPC1, ANAPC2, ANAPC4, ANAPC7, ANKRD11, ANXA1, ANXA11, ANXA2, ANXA3, ANXA4, ANXA5, ANXA6, ANXA7, ANXA8, ANXA8L1, ANXA9, AP1G1, AP1M2,
AP2A1, AP2B1, AP3D1, APEX1, API5, APOA2, ARAP1, ARCN1, ARF1, ARF4, ARHGAP35, ARHGAP8, ARHGEF10L, ARL1, ARL2, ARL6IP1, ARL8A, ARMC8, ARRB1, ARVCF, ASAH1, ASCC3, ASF1A, ASPH, ASPSCR1,
ATAD3A, ATE1, ATG5, ATG7, ATIC, ATM, ATP2A2, ATP5F1A, ATP5F1C, ATP5F1D, ATP5PB, ATP5PD, ATP6V0C, ATP6V0D1, ATP6V1A, ATP6V1B2, ATP6V1C1, ATP6V1C2, ATP6V1D, ATP6V1E1, ATP6V1G1, ATP6V1H, BAZ1A, BAZ1B, BCAP29,
BCAP31, BCAS2, BCCIP, BCLAF1, BET1, BIN1, BLOC1S5, BLOC1S6, BMS1, BRSK2, BSG, BYSL, C1QBP, CA2, CAB39, CACYBP, CADPS2, CALR, CANX, CAPNS1, CAPRIN1, CAPZA2, CASK, CAVIN1, CAVIN3,
CCAR1, CCDC124, CCDC50, CCDC85C, CCDC86, CCNA2, CCNB1, CCNB2, CCND1, CCNO, CCP110, CCT2, CCT3, CCT4, CCT5, CCT6A, CCT7, CCT8, CDC23, CDC25C, CDC27, CDC42, CDC42BPB, CDC5L, CDH1,
CDH5, CDIPT, CDK1, CDK17, CDK2AP1, CDK4, CDK5, CDKN1B, CDKN1C, CENPV, CEP192, CEP72, CEP85, CFL1, CFTR, CGN, CHCHD1, CHD3, CHD4, CHLSN, CHM, CHMP1A, CHMP1B, CHMP2A, CHMP5,
CHP1, CIRBP, CISD2, CKAP4, CKAP5, CKS1B, CKS2, CLCA1, CLDN1, CLDN16, CLDN2, CLDN3, CLDN4, CLDN5, CLDN6, CLDN7, CLDN8, CLINT1, CLP1, CLPB, CLTA, CLTC, CLTCL1, CNKSR2, CNN2,
CNP, CNPY3, CNTROB, COG3, COG4, COMMD3, COPB1, COPB2, COPE, COPG1, COPS6, COPS8, COPZ1, CORO1C, CPAP, CPNE1, CPNE3, CPS1, CPSF1, CPSF2, CPSF6, CPSF7, CPT1A, CPVL, CS,
CSDE1, CSNK1A1, CSNK2A2, CSNK2B, CSPP1, CSTF3, CTCF, CTNNA1, CTNNB1, CTNND1, CTTN, CUL3, CWF19L1, CYLD, DAP3, DARS1, DAZAP1, DBR1, DCTN2, DCTN3, DDOST, DDRGK1, DDX1, DDX17, DDX18,
DDX19B, DDX21, DDX23, DDX27, DDX28, DDX39B, DDX3X, DDX42, DDX46, DDX47, DDX5, DDX50, DDX54, DDX55, DDX56, DDX6, DGKK, DGKQ, DHCR24, DHRS2, DHX15, DHX16, DHX38, DHX9, DIAPH1,
DIDO1, DIS3, DKC1, DNAH1, DNAJC13, DNAJC9, DNM2, DNMBP, DOCK1, DOCK5, DOCK6, DPY30, DRG1, DST, DTNA, DUS3L, DUSP3, DYNC1H1, DYNC1I2, DYNC1LI2, ECPAS, ECSIT, EEF1B2, EEF1D, EEF1E1,
EEF1G, EFTUD2, EGFR, EHD1, EHD4, EHHADH, EIF2B1, EIF2B2, EIF2B3, EIF2B4, EIF2B5, EIF2D, EIF2S1, EIF2S2, EIF2S3, EIF3A, EIF3B, EIF3C, EIF3D, EIF3E, EIF3F, EIF3G, EIF3H, EIF3I, EIF3K,
EIF3L, EIF3M, EIF4A1, EIF4B, EIF4E, EIF4ENIF1, EIF4G1, EIF4H, EIF5B, ELAVL1, ELMO3, ELOB, EMG1, EML4, ENTR1, EPB41L1, EPB41L2, EPHA2, EPRS1, EPS8, EPS8L2, EPS8L3, ERC1, ERGIC1, ERGIC3,
ERLIN1, ERLIN2, ESF1, ESPL1, ESYT1, ESYT2, EWSR1, EXO1, EXOC1, EXOC2, EXOC3, EXOC4, EXOC5, EXOC6, EXOC7, EXOC8, EXOSC4, EXOSC5, EXOSC6, EZR, F11R, FAF1, FAM120A, FAR1, FARP1,
FASTKD2, FBL, FEN1, FGD4, FGFBP1, FHOD1, FIP1L1, FLNA, FLNB, FLOT1, FMR1, FN1, FNBP1L, FOLR1, FRMPD3, FUBP1, FUBP3, FUS, FXR1, G3BP1, G3BP2, GAA, GBF1, GDI2, GEMIN5,
GIGYF1, GIGYF2, GJA1, GJA3, GJA8, GJB3, GJC1, GJD3, GLYR1, GNA11, GNAI1, GNAI2, GNAI3, GNAS, GNB1, GNB2, GNB4, GNL2, GNL3, GOLIM4, GOLPH3, GOPC, GOSR1, GOSR2, GPATCH4,
GPKOW, GPRC5A, GRB2, GRB7, GRIN1, GRIN2D, GRIP1, GRIPAP1, GRN, GRWD1, GSK3B, GTF2B, GTF2E1, GTF2I, GTF3C1, GTF3C2, GTF3C4, GTF3C5, GTPBP1, GTPBP10, GUF1, H1-1, H1-10, H1-2, H1-5,
H3-3A, H4C6, HACD3, HADHA, HADHB, HARS1, HARS2, HAX1, HCFC1, HCLS1, HDLBP, HEXIM1, HEXIM2, HGS, HKDC1, HLA-C, HMGB1, HMGB2, HMGB3, HNF4A, HNRNPA0, HNRNPA1, HNRNPA1L2, HNRNPA2B1, HNRNPA3,
HNRNPAB, HNRNPC, HNRNPD, HNRNPDL, HNRNPF, HNRNPH1, HNRNPK, HNRNPL, HNRNPLL, HNRNPM, HNRNPR, HNRNPU, HNRNPUL2, HOOK1, HP1BP3, HPSE, HS2ST1, HSD17B4, HSDL2, HSP90AA1, HSP90B1, HSPA1B, HSPA7, HSPA8, HSPA9,
HSPB1, HTT, IARS1, IDE, IFI16, IGF2BP1, IGF2BP2, IGF2BP3, IK, ILF2, ILF3, ILKAP, IMP3, IMPDH2, IPCEF1, IQGAP1, IQGAP2, IQGAP3, IST1, JAK1, JAM2, JAM3, JCAD, JUP, KARS1,
KBTBD6, KBTBD7, KCTD12, KDR, KHDRBS1, KHSRP, KIAA1549, KIAA1671, KIF14, KIF1A, KIF20B, KIF24, KIF2A, KIF4A, KIF5B, KIFC1, KIRREL1, KLC1, KLC2, KLC4, KPNA2, KPNB1, KRT1, KRT10, KRT8,
LAMA5, LAMP1, LARP1, LARP4, LARS1, LATS2, LGMN, LGR5, LIMA1, LIMD1, LIN7C, LLGL1, LMO7, LONP1, LRCH4, LRP10, LRPPRC, LRRC47, LRRC59, LSM1, LSM14A, LSM2, LSM3, LSM6, LSM7,
LUC7L, LUC7L2, LUC7L3, LYAR, LZTS2, MAD1L1, MAD2L1, MAGED4, MAGI1, MAGI3, MAGT1, MAP1B, MAP2K3, MAP2K4, MAP4, MAP4K4, MAPK1, MAPK14, MAPK3, MAPK7, MAPK8, MAPK8IP3, MAPKAPK3, MAPRE1, MARCKS,
MARK2, MARS1, MATR3, MCM2, MCM3, MCM5, ME2, METTL1, MICU1, MICU2, MIOS, MIPOL1, MISP, MOB1A, MOGS, MOSPD2, MPDZ, MPHOSPH10, MPHOSPH9, MPST, MRE11, MRM1, MRPL12, MRPL15, MRPL18,
MRPL40, MRPL41, MRPL45, MRPL48, MRPL9, MRPS12, MRPS14, MRPS15, MRPS16, MRPS17, MRPS18B, MRPS2, MRPS23, MRPS26, MRPS27, MRPS28, MRPS31, MRPS34, MRPS35, MRPS7, MRPS9, MTDH, MTFMT, MTM1, MTOR,
MTREX, MVP, MYBBP1A, MYCBP2, MYH9, MYO7B, MYOF, NAA38, NAP1L1, NAPG, NARS1, NARS2, NAT10, NCAPD3, NCAPG, NCKAP5L, NDUFS6, NDUFV2, NELFA, NELFB, NELFCD, NELFE, NEXN, NIBAN2, NIN,
NINL, NIPSNAP1, NME1, NME2, NME7, NMT1, NOA1, NOC2L, NOC3L, NOC4L, NOLC1, NOM1, NONO, NOP14, NOP16, NOP53, NOP56, NOP9, NOTCH1, NOTCH2, NPM1, NRAS, NRBP1, NSF, NSMAF,
NSMCE3, NSUN2, NSUN4, NUCLEOLIN, NUDC, NUDT21, NUP155, NUP188, NUP214, NUP42, NUP50, NUP62, NUP88, NUP93, NUP98, NXF1, OBSL1, OCLN, OFD1, OSBP, OSBPL10, P4HB, PABIR2, PABPC1, PABPN1,
PAK4, PALM2AKAP2, PALS1, PAN2, PARD3, PARD6A, PATJ, PBXIP1, PCBP1, PCBP2, PCF11, PCMT1, PDCD4, PDCD6, PDCD6IP, PDLIM7, PDS5A, PDS5B, PDZD11, PECR, PEG10, PEG3, PES1, PGAM5, PGD,
PGK1, PHB1, PHB2, PHF5A, PHGDH, PHLDB2, PI4KB, PIK3C2B, PIK3R1, PIN1, PIP4K2A, PITPNA, PITPNB, PKM, PKMYT1, PKN2, PKP3, PKP4, PLA2G4A, PLA2G4B, PLCD3, PLEC, PLEK2, PLEKHA1, PLEKHA2,
PLEKHA5, PLEKHA7, PLEKHF2, PLEKHG1, PLEKHG3, PLEKHH1, PLIN3, PLK1, PLOD1, PLRG1, PLS1, PNO1, PNPLA6, POLA1, POLA2, POLD1, POLR1A, POLR1C, POLR1G, POLR2A, POLR2B, POLR2C, POLR2E, POLR2I, POLR3A,
POLR3B, POLR3C, POLR3D, POLR3E, POLR3H, POLRMT, POP1, POP4, POP5, PPIA, PPL, PPM1A, PPP1CA, PPP1CB, PPP1R10, PPP1R12A, PPP1R13B, PPP1R7, PPP1R9B, PPP2CA, PPP4R3A, PPP5C, PRAF2, PRIM1, PRIM2,
PRKAB1, PRKAG1, PRKAR2A, PRKCD, PRKCI, PRKD2, PRKD3, PRKDC, PRMT1, PRP4K, PRPF19, PRPF3, PRPF31, PRPF4, PRPF6, PRPF8, PRRC2C, PSAP, PSEN1, PSPC1, PTBP1, PTCD3, PTK2, PTP4A1, PTPN1,
PTPN13, PTPN14, PTRH2, PUF60, PUM3, PUS1, PUS7, PVR, PYCR3, QARS, RAB10, RAB11B, RAB13, RAB14, RAB17, RAB18, RAB19, RAB1A, RAB21, RAB23, RAB2A, RAB33B, RAB35, RAB3GAP1, RAB43,
RAB5A, RAB5B, RAB5C, RAB6A, RAB7A, RAB8A, RAB8B, RAB9A, RABAC1, RABEP1, RABL3, RABL6, RAC1, RACGAP1, RACK1, RADIL, RAE1, RALA, RALB, RAN, RANBP1, RANBP17, RANGAP1, RAP1A, RAP1GDS1,
RAP2B, RAPGEF4, RARS1, RASL11A, RBBP4, RBFA, RBM10, RBM12, RBM14, RBM15, RBM17, RBM19, RBM26, RBM3, RBM39, RBM42, RBM8A, RBMX, RBX1, RCC1, RFC1, RHEB, RHOA, RHOT1, RHOT2,
RIF1, RIMS1, RINT1, RMND1, RNMT, RPL10, RPL15, RPL17, RPL18, RPL19, RPL21, RPL22, RPL23, RPL23A, RPL24, RPL26, RPL26L1, RPL27, RPL27A, RPL3, RPL31, RPL32, RPL35, RPL36, RPL38,
RPL4, RPL5, RPL6, RPL7, RPL7A, RPL8, RPLP1, RPLP2, RPN1, RPP30, RPP38, RPS10, RPS11, RPS12, RPS13, RPS14, RPS15, RPS15A, RPS17, RPS18, RPS2, RPS23, RPS24, RPS25, RPS26,
RPS27, RPS28, RPS29, RPS3, RPS3A, RPS4X, RPS4Y1, RPS6, RPS6KA5, RPS7, RPS8, RPS9, RPSA, RRAS2, RRP12, RRS1, RSF1, RSL1D1, RSU1, RTCA, RTCB, RTN3, RTN4, RTRAF, RUVBL1,
RXRB, RYK, SACM1L, SAR1A, SART1, SCAF4, SCAMP1, SCAMP2, SCAMP3, SCARB2, SCFD1, SCFD2, SCO2, SCP2, SDAD1, SDF4, SEC22B, SEC23A, SEC31A, SEC61A1, SEC61B, SEH1L, SEL1L, SEPTIN10, SEPTIN11,
SEPTIN14, SEPTIN2, SEPTIN7, SEPTIN8, SEPTIN9, SERBP1, SERPINB5, SF3A1, SF3A2, SF3A3, SF3B1, SF3B2, SF3B3, SF3B4, SF3B5, SFPQ, SFT2D3, SGK3, SGPL1, SHB, SIGMAR1, SIPA1L1, SIPA1L2, SIPA1L3, SIRT7,
SKP1, SKP2, SLC1A3, SLC25A3, SLC25A33, SLC27A2, SLC30A9, SLC3A2, SLIRP, SLTM, SMAD2, SMAD4, SMARCC1, SMC1A, SMC2, SMC3, SMC4, SMU1, SMURF2, SNAP23, SND1, SNF8, SNHG32, SNPH, SNRNP200,
SNRNP40, SNRNP70, SNRPA, SNRPA1, SNRPB2, SNRPC, SNRPD1, SNRPD2, SNRPD3, SNRPE, SNU13, SNX1, SNX12, SNX13, SNX14, SNX2, SNX3, SNX4, SNX5, SORBS1, SOX15, SPATS2L, SPECC1, SPECC1L, SPICE1,
SPRR2A, SPRR2B, SPRR2E, SPTAN1, SPTBN1, SPTBN2, SQOR, SREK1, SRP14, SRP9, SRPRA, SRPRB, SRRT, SRSF1, SRSF11, SRSF2, SRSF3, SRSF4, SRSF5, SRSF6, SRSF7, SRSF9, SSB, SSBP1, SSR4,
SSTR3, SSX2IP, STAG1, STAM, STAMBPL1, STARD10, STARD5, STAT1, STAT3, STEAP3, STOML2, STRAP, STRN, STX12, STX16, STX17, STX18, STX3, STX4, STX5, STXBP2, STXBP3, STXBP4, SUB1, SUGP1,
SUPV3L1, SVIL, SWAP70, SYK, SYNCRIP, SYNE1, SYNE2, SYNJ2BP, TACSTD2, TAF15, TAGLN2, TAP1, TAP2, TARDBP, TARS2, TBC1D4, TBK1, TBKBP1, TCHP, TCP1, TEC, TECR, TEFM, TFAM, TFB2M,
TFPI, TFRC, THBS1, THRAP3, THUMPD1, TIA1, TIAL1, TIAM1, TJP2, TJP3, TLN1, TLN2, TM9SF1, TMED10, TMEM109, TMEM160, TMEM214, TMOD3, TNFAIP8, TNRC6B, TOM1, TOP1, TOX4, TP53BP2, TPM3,
TPX2, TRAPPC3, TRAPPC4, TRIM24, TRIM25, TRIM28, TRIM29, TRMT112, TRMT2A, TRMT6, TRMT61A, TRPC4, TRRAP, TSLIG3A, TSLIG3B, TSN, TSR1, TUBA1C, TUBA4A, TUBB, TUBB4A, TUFM, TXLNA, TXLNG, TYMP,
U2AF1, U2AF2, U2SURP, UBA52, UBAP2L, UBC, UBN1, UCHL3, UFD1, UFL1, UHRF1, ULK3, UNC93B1, URGCP, USE1, USH1C, USP10, USP39, USP54, USP7, USP8, USP9X, UTP14A, UTP23, UTP3,
VAC14, VAMP3, VAMP7, VAMP8, VAPA, VAPB, VARS2, VASP, VAV2, VIM, VIPAS39, VMP1, VPS16, VPS18, VPS25, VPS26A, VPS28, VPS29, VPS33A, VPS33B, VPS35, VPS36, VPS37B, VPS4A, VPS4B,
VPS51, VTA1, VTI1A, WASF2, WASHC2A, WASL, WDR24, WDR26, WDR59, WDR75, WEE1, WFS1, WSB1, WWTR1, XPNPEP3, XPO1, XPO4, XPO7, XPOT, XRCC5, XRCC6, XRN2, YBX1, YBX3, ZC3H11A,
ZC3H15, ZC3H4, ZC3HAV1, ZCCHC3, ZFP91, ZFPL1, ZFR, ZFYVE1, ZNF326, ZNF787, ZW10, ZWILCH, ZWINT
